Organism: Canis lupus familiaris
Source: Gene Ontology annotations
Aspect: biological process
Evidence codes: IBA biological aspect of ancestor; IEA electronic annotation

Genes annotated directly (1):
- NPS (neuropeptide S): involved in, IBA; IEA

Genes annotated directly: involved in, IEA (6):
- CRHR1 (corticotropin releasing hormone receptor 1)
- KIF5B (kinesin family member 5B)
- NALCN (sodium leak channel, non-selective)
- NLGN2 (neuroligin 2)
- ZDHHC12 (zinc finger DHHC-type palmitoyltransferase 12)
- ZDHHC3 (zinc finger DHHC-type palmitoyltransferase 3)

GO term: positive regulation of synaptic transmission, GABAergic
Any process that activates, maintains or increases the frequency, rate or extent of GABAergic synaptic transmission, the process of communication from a neuron to another neuron across a synapse using the neurotransmitter gamma-aminobutyric acid (GABA).
Identifier: GO:0032230
Synonyms: up regulation of synaptic transmission, GABAergic; up-regulation of synaptic transmission, GABAergic; upregulation of synaptic transmission, GABAergic
Parent terms: is a regulation of synaptic transmission, GABAergic; is a positive regulation of synaptic transmission
Regulates: positively regulates synaptic transmission, GABAergic
